microRNA set: AUGGCUG
Species: Homo sapiens
Database: miEAA, miRBase Seed family mature

microRNAs (1):
- hsa-miR-889-5p
